Organism: Danio rerio
Source: Gene Ontology annotations
Aspect: molecular function
Evidence codes: IEA electronic annotation

Genes annotated directly (1):
- tymp: enables, IEA

Further genes annotated to more specific terms (1):
upp1

GO term: pyrimidine-nucleoside phosphorylase activity
Catalysis of the reaction: pyrimidine nucleoside + phosphate = pyrimidine + alpha-D-ribose 1-phosphate.
Identifier: GO:0016154
Parent terms: is a pentosyltransferase activity
Child terms with annotated genes: uridine phosphorylase activity (1); thymidine phosphorylase activity (1)
